# Impaired smooth pursuit

Organism: Homo sapiens
Source: DisGeNET, all sources
Class: Finding

Score 0.1 to 0.3 (25):
CACNA1A, FGF14, GNB1, STT3A, ITPR1, KCND3, MAN2B1, MRE11, PEX10, PRNP, ATXN8OS, SPTBN2, ELOVL4, TULP1, PLA2G6, NOP56, SYNE1, ATXN10, SACS, TMEM216, ACTL6B, INPP5E, SYT14, TSEN54, ATXN8

UMLS: C1837458
